# regulation of hormone biosynthetic process

Organism: Gallus gallus
Source: Gene Ontology annotations
Aspect: biological process
Evidence codes: IEA electronic annotation; TAS traceable author statement

Any process that modulates the frequency, rate or extent of the chemical reactions and pathways resulting in the formation of hormones.

Genes annotated directly (2):
- GNRH1 (gonadotropin releasing hormone 1): involved in, TAS PMID:7772235
- STC2 (stanniocalcin 2): involved in, IEA

Further genes annotated to more specific terms (11):
- DGKQ (diacylglycerol kinase theta)
- WNT4 (Wnt family member 4)
- BMP5 (bone morphogenetic protein 5)
- BMP2 (bone morphogenetic protein 2)
- MC2R (melanocortin 2 receptor)
- HIF1A (hypoxia inducible factor 1 alpha subunit)
- ARNT (aryl hydrocarbon receptor nuclear translocator)
- REST (RE1 silencing transcription factor)
- DKK3 (dickkopf WNT signaling pathway inhibitor 3)
- BMP6 (bone morphogenetic protein 6)
- H6PD (hexose-6-phosphate dehydrogenase (glucose 1-dehydrogenase))

Identifier: GO:0046885
Synonyms: regulation of hormone anabolism; regulation of hormone biosynthesis; regulation of hormone formation; regulation of hormone synthesis
Parent terms: is a regulation of biosynthetic process; is a regulation of hormone metabolic process
Regulates: regulates hormone biosynthetic process
Child terms with annotated genes: negative regulation of hormone biosynthetic process (5); positive regulation of hormone biosynthetic process (4); regulation of steroid hormone biosynthetic process (8); regulation of progesterone biosynthetic process (1)
